# RNA polymerase II general transcription initiation factor activity

Organism: Candida dubliniensis CD36
Source: Gene Ontology annotations
Aspect: molecular function
Evidence codes: IEA electronic annotation

A general transcription initiation factor activity that contributes to transcription start site selection and transcription initiation of genes transcribed by RNA polymerase II. The general transcription factors for RNA polymerase II include TFIIB, TFIID, TFIIE, TFIIF, TFIIH and TATA-binding protein (TBP). In most species, RNA polymerase II transcribes all messenger RNAs (mRNAs), most untranslated regulatory RNAs, the majority of the snoRNAs, four of the five snRNAs (U1, U2, U4, and U5), and other small noncoding RNAs. For some small RNAs there is variability between species as to whether it is transcribed by RNA polymerase II or RNA polymerase III. However there are also rare exceptions, such as Trypanosoma brucei, where RNA polymerase I transcribes certain mRNAs in addition to its normal role in rRNA transcription.

Genes annotated directly: enables, IEA (11):
CD36_09520, CD36_06280, CD36_15200, CD36_43750, TFA1, CD36_28050, CD36_16350, CD36_30910, TBP1, SUA71, TFG1

Identifier: GO:0016251
Synonyms: basal RNA polymerase II transcription factor activity; general RNA polymerase II transcription factor activity; GTF2 activity
Parent terms: is a general transcription initiation factor activity
